PMC6100747 F3
Homo sapiens, Enrichr library PFOCR Pathways 2023

Study: PMC6100747
Set type: genes read from a pathway figure of a published paper
Resource: https://pfocr.wikipathways.org/

Genes (10):
- ADAM10 (ADAM metallopeptidase domain 10)
- AEN (apoptosis enhancing nuclease)
- DLL1 (delta like canonical Notch ligand 1)
- DLL3 (delta like canonical Notch ligand 3)
- EGF (epidermal growth factor)
- HIF1A (hypoxia inducible factor 1 subunit alpha)
- JAG1 (jagged canonical Notch ligand 1)
- JAG2 (jagged canonical Notch ligand 2)
- MYC (MYC proto-oncogene, bHLH transcription factor)
- PIN1 (peptidylprolyl cis/trans isomerase, NIMA-interacting 1)
